Organism: Homo sapiens
Source: Rat Genome Database disease ontology annotations
Further genes annotated only to more specific terms: 2430
Evidence codes: IAGP association of genotype and phenotype; ISO sequence orthology; ISS sequence or structural similarity

Genes annotated directly (82):
- AARS1 (alanyl-tRNA synthetase 1): IAGP from ClinVar PMID:27993330
- ABCA4 (ATP binding cassette subfamily A member 4): IAGP from ClinVar PMID:10090887; IAGP from ClinVar PMID:11017087
- ABCC6 (ATP binding cassette subfamily C member 6): IAGP from ClinVar PMID:15723264
- ACTG1 (actin gamma 1): IAGP from ClinVar PMID:25741868
- AGXT (alanine--glyoxylate aminotransferase): IAGP from ClinVar PMID:25741868
- ALPL (alkaline phosphatase, biomineralization associated): IAGP from ClinVar PMID:11745997
- ARSA (arylsulfatase A): IAGP from ClinVar PMID:25741868
- ARSL (arylsulfatase L): IAGP from ClinVar PMID:12567415
- ATAD3A (ATPase family AAA domain containing 3A): IAGP from ClinVar PMID:25741868
- BRAF (B-Raf proto-oncogene, serine/threonine kinase): IAGP from ClinVar PMID:25741868
- CHRNG (cholinergic receptor nicotinic gamma subunit): IAGP from ClinVar PMID:16826520
- COL5A2 (collagen type V alpha 2 chain): IAGP from ClinVar PMID:25741868
- COX6A1 (cytochrome c oxidase subunit 6A1): IAGP from ClinVar PMID:16199547
- CTSS (cathepsin S): onset, IAGP PMID:21228734
- DCTN1 (dynactin subunit 1): IAGP from ClinVar PMID:28492532
- DNA2 (DNA replication helicase/nuclease 2): IAGP from ClinVar PMID:25741868
- DNAJB5 (DnaJ heat shock protein family (Hsp40) member B5): IAGP from ClinVar PMID:26257172
- DOK7 (docking protein 7): IAGP from ClinVar PMID:16917026
- DYNC1H1 (dynein cytoplasmic 1 heavy chain 1): IAGP from ClinVar PMID:10862709; IAGP from ClinVar PMID:25741868; IAGP from ClinVar PMID:28492532
- FBN1 (fibrillin 1): IAGP from ClinVar PMID:17576681
- FLVCR1 (FLVCR choline and heme transporter 1): IAGP from ClinVar PMID:21070897; IAGP from ClinVar PMID:28492532
- GDAP1 (ganglioside induced differentiation associated protein 1): IAGP from ClinVar PMID:18421898; IAGP from ClinVar PMID:25741868
- GJB1 (gap junction protein beta 1): IAGP from ClinVar; IAGP from ClinVar PMID:10234007; IAGP from ClinVar PMID:25741868
- GJB4 (gap junction protein beta 4): IAGP from ClinVar PMID:25741868
- HARS1 (histidyl-tRNA synthetase 1): IAGP from ClinVar PMID:25741868
- HNRNPDL (heterogeneous nuclear ribonucleoprotein D like): IAGP from ClinVar PMID:25741868
- IGHMBP2 (immunoglobulin mu DNA binding protein 2): IAGP from ClinVar PMID:11528396
- IL21R (interleukin 21 receptor): IAGP from ClinVar PMID:22235133
- ITPR1 (inositol 1,4,5-trisphosphate receptor type 1): IAGP from ClinVar PMID:25741868
- KBTBD13 (kelch repeat and BTB domain containing 13): IAGP from ClinVar PMID:25741868
- KCNA1 (potassium voltage-gated channel subfamily A member 1): IAGP from ClinVar PMID:28492532
- KCND3 (potassium voltage-gated channel subfamily D member 3): IAGP from ClinVar PMID:25741868
- KCNJ10 (potassium inwardly rectifying channel subfamily J member 10): IAGP from ClinVar PMID:25741868
- KIF1A (kinesin family member 1A): IAGP from ClinVar PMID:21820098; IAGP from ClinVar PMID:25741868
- KIF24 (kinesin family member 24): IAGP from ClinVar PMID:26378787
- KIF5A (kinesin family member 5A): IAGP from ClinVar PMID:18853458
- KIFBP (kinesin family binding protein): IAGP from ClinVar PMID:25741868
- LMNA (lamin A/C): IAGP from ClinVar PMID:25741868
- LRSAM1 (leucine rich repeat and sterile alpha motif containing 1): IAGP from ClinVar PMID:25741868
- MACROD1 (mono-ADP ribosylhydrolase 1): IAGP from ClinVar PMID:28492532
- MCM3AP (minichromosome maintenance complex component 3 associated protein): IAGP from ClinVar PMID:28492532
- MEFV (MEFV innate immunity regulator, pyrin): IAGP from ClinVar PMID:10090880
- MFN2 (mitofusin 2): IAGP from ClinVar PMID:16714318; IAGP from ClinVar PMID:25741868; IAGP from ClinVar PMID:28492532
- MME (membrane metalloendopeptidase): IAGP from ClinVar PMID:16199547; IAGP from ClinVar PMID:25741868; IAGP from ClinVar PMID:28492532
- MORC2 (MORC family CW-type zinc finger 2): IAGP from ClinVar PMID:25741868
- MPV17 (mitochondrial inner membrane protein MPV17): IAGP from ClinVar PMID:23714749
- MPZ (myelin protein zero): IAGP from ClinVar; IAGP from ClinVar PMID:14711881
- MT-ND4 (mitochondrially encoded NADH dehydrogenase 4): IAGP from ClinVar PMID:28027978
- MT-TK (mitochondrially encoded tRNA lysine): IAGP from ClinVar PMID:12784281
- MT-TL1 (mitochondrially encoded tRNA leucine 1 (UUA/G)): IAGP from ClinVar PMID:10799437
- MYBPC3 (myosin binding protein C3): IAGP from ClinVar PMID:22958901
- MYH14 (myosin heavy chain 14): IAGP from ClinVar PMID:25741868
- NEFL (neurofilament light chain): IAGP from ClinVar; IAGP from ClinVar PMID:25741868
- NEMF (nuclear export mediator factor): ISS from MouseDO
- NGLY1 (N-glycanase 1): IAGP from ClinVar PMID:24651605
- NKX2-5 (NK2 homeobox 5): IAGP from ClinVar PMID:25741868
- NRG1 (neuregulin 1): ISO PMID:24530887
- NTRK1 (neurotrophic receptor tyrosine kinase 1): IAGP from ClinVar PMID:23799134
- PDE6A (phosphodiesterase 6A): IAGP from ClinVar PMID:22128245
- PEX5 (peroxisomal biogenesis factor 5): IAGP from ClinVar PMID:26220973
- PEX6 (peroxisomal biogenesis factor 6): IAGP from ClinVar PMID:19877282
- PHKA1 (phosphorylase kinase regulatory subunit alpha 1): IAGP from ClinVar PMID:25741868
- PNPLA6 (patatin like domain 6, lysophospholipase): IAGP from ClinVar PMID:25741868
- POLG (DNA polymerase gamma, catalytic subunit): IAGP from ClinVar PMID:12210792; IAGP from ClinVar PMID:21880868
- POLR3A (RNA polymerase III subunit A): IAGP from ClinVar PMID:21855841; IAGP from ClinVar PMID:25741868
- PRX (periaxin): IAGP from ClinVar PMID:11133365; IAGP from ClinVar PMID:25741868
- QRICH1 (glutamine rich 1): IAGP from ClinVar PMID:25741868
- SBF1 (SET binding factor 1): IAGP from ClinVar; IAGP from ClinVar PMID:28492532
- SCN11A (sodium voltage-gated channel alpha subunit 11): IAGP from ClinVar PMID:25741868
- SETX (senataxin): IAGP from ClinVar PMID:19744353
- SLC12A6 (solute carrier family 12 member 6): IAGP from ClinVar; IAGP from ClinVar PMID:25741868
- SLC22A5 (solute carrier family 22 member 5): IAGP from ClinVar PMID:21864509
- SLC38A8 (solute carrier family 38 member 8): IAGP from ClinVar PMID:25741868
- SPG11 (SPG11 vesicle trafficking associated, spatacsin): IAGP from ClinVar PMID:18067136; IAGP from ClinVar PMID:19105190; IAGP from ClinVar PMID:25741868
- SPTLC3 (serine palmitoyltransferase long chain base subunit 3): IAGP from ClinVar PMID:26257172
- STMN2 (stathmin 2): ISS from MouseDO
- TNFRSF13B (TNF receptor superfamily member 13B): IAGP from ClinVar PMID:16007086
- TPP1 (tripeptidyl peptidase 1): IAGP from ClinVar PMID:11339651
- TRPV4 (transient receptor potential cation channel subfamily V member 4): IAGP from ClinVar PMID:15152081; IAGP from ClinVar PMID:28492532
- TUBB4A (tubulin beta 4A class IVa): IAGP from ClinVar PMID:22791712
- TYMP (thymidine phosphorylase): IAGP from ClinVar PMID:25741868
- UGP2 (UDP-glucose pyrophosphorylase 2): IAGP from ClinVar PMID:25741868

Genes annotated directly: IAGP from ClinVar (10):
AP4E1, DDX3X, DHTKD1, DNM2, GPD1, ITPR3, PMP22, UMOD, VPS16, WNK1

Disease: neuropathy
A nervous system disease that is located in nerves or nerve cells.
Identifier: DOID:870
Synonyms: peripheral neuropathy
Parent terms: is a peripheral nervous system disease
Child terms with annotated genes: hereditary sensory and autonomic neuropathy (24); autosomal recessive congenital indifference to pain (1); small fiber neuropathy (1); early-childhood-onset neurodegeneration with retinitis pigmentosa, sensorineural hearing loss, and demyelinating peripheral neuropathy (1); agenesis of the corpus callosum with peripheral neuropathy (2); familial episodic pain syndrome (3); mononeuropathy (162); neuritis (191); motor peripheral neuropathy (453); sensory peripheral neuropathy (19); inflammatory and toxic neuropathy (8); brachial plexus neuropathy (2); neuromuscular disease (1719); cranial nerve disease (1044); axonal neuropathy (40); Familial Visceral Neuropathy (3); Autosomal Recessive Peripheral Neuropathy with or without Impaired Intellectual Development (2); Painful Neuropathy (10); erythromelalgia (3); diabetic neuropathy (80)
